Gene set: Bronchial Provocation Tests
Species: Homo sapiens
Database: Enrichr library PhenGenI Association 2021
Set type: genes mapped to variants associated with a trait
Resource: https://www.ncbi.nlm.nih.gov/gap/phegeni

Genes (23):
ABCC4, ANKFN1, BCAS3, CACNG2, CAPRIN2, CSMD1, DZIP3, IPO8, LRCH3, ME2P1, MYH15, PCDH15, PDK1P1, PDSS2, RARB, RETNLB, RPL39P33, RPS24P12, RPTOR, SGCD, SOBP, USP24, WDFY4
